# Enlarged Thymus (MP:0000709)

Organism: Mus musculus
Source: Enrichr library KOMP2 Mouse Phenotypes 2022
Set type: genes associated with a phenotype
Resource: https://www.mousephenotype.org/

Genes (146):
- Prss55 (serine protease 55)
- Clock (clock circadian regulator)
- Agpat5 (1-acylglycerol-3-phosphate O-acyltransferase 5)
- Nuggc (nuclear GTPase, germinal center associated)
- Kcnn4 (potassium intermediate/small conductance calcium-activated channel, subfamily N, member 4)
- Terb1 (telomere repeat binding bouquet formation protein 1)
- Spink13 (serine peptidase inhibitor, Kazal type 13)
- Kif16b (kinesin family member 16B)
- Ubl4b (ubiquitin-like 4B)
- Asphd1 (aspartate beta-hydroxylase domain containing 1)
- Zc2hc1c (zinc finger, C2HC-type containing 1C)
- Rnf223 (ring finger protein 223)
- Marchf3 (membrane associated ring-CH-type finger 3)
- Anxa1 (annexin A1)
- Pstpip1 (proline-serine-threonine phosphatase-interacting protein 1)
- Fam185a (family with sequence similarity 185, member A)
- Krt72 (keratin 72)
- Rnf148 (ring finger protein 148)
- Ror1 (receptor tyrosine kinase-like orphan receptor 1)
- Rlim (ring finger protein, LIM domain interacting)
- Churc1 (churchill domain containing 1)
- Ptgis (prostaglandin I2 (prostacyclin) synthase)
- Calb1 (calbindin 1)
- Marveld3 (MARVEL (membrane-associating) domain containing 3)
- Mogs (mannosyl-oligosaccharide glucosidase)
- Prss54 (serine protease 54)
- Krt33a (keratin 33A)
- Scel (sciellin)
- Klhl1 (kelch-like 1)
- Rras2 (RAS oncogene related 2)
- Mapkapk3 (mitogen-activated protein kinase-activated protein kinase 3)
- Fbxo25 (F-box protein 25)
- Otc (ornithine transcarbamylase)
- Cul9 (cullin 9)
- Tyro3 (TYRO3 protein tyrosine kinase 3)
- Gdf6 (growth differentiation factor 6)
- Chuk (conserved helix-loop-helix ubiquitous kinase)
- Rnf168 (ring finger protein 168)
- Trabd2b (TraB domain containing 2B)
- Alad (aminolevulinate, delta-, dehydratase)
- Clnk (cytokine-dependent hematopoietic cell linker)
- Cer1 (cerberus 1, DAN family BMP antagonist)
- Rpap3 (RNA polymerase II associated protein 3)
- Cactin (cactin, spliceosome C complex subunit)
- Gabra5 (gamma-aminobutyric acid type A receptor subunit alpha 5)
- Prkab1 (protein kinase, AMP-activated, beta 1 non-catalytic subunit)
- Ccl28 (C-C motif chemokine ligand 28)
- Lgr6 (leucine-rich repeat-containing G protein-coupled receptor 6)
- Zfat (zinc finger and AT hook domain containing)
- Golph3 (golgi phosphoprotein 3)
- Prss57 (serine protease 57)
- Ddb1 (damage specific DNA binding protein 1)
- Clec5a (C-type lectin domain family 5, member a)
- Gin1 (gypsy retrotransposon integrase 1)
- Rffl (ring finger and FYVE like domain containing protein)
- Prss48 (serine protease 48)
- Prdm8 (PR domain containing 8)
- Itgb6 (integrin beta 6)
- Ccdc198 (coiled-coil domain containing 198)
- Skida1 (SKI/DACH domain containing 1)
- Prss33 (serine protease 33)
- Mmp20 (matrix metallopeptidase 20 (enamelysin))
- Arg2 (arginase type II)
- Arb2a (ARB2 cotranscriptional regulator A)
- Golt1b (golgi transport 1B)
- Camk4 (calcium/calmodulin-dependent protein kinase IV)
- Chst2 (carbohydrate sulfotransferase 2)
- Fgd1 (FYVE, RhoGEF and PH domain containing 1)
- Fhip2b (FHF complex subunit HOOK interacting protein 2B)
- Pglyrp4 (peptidoglycan recognition protein 4)
- Irf4 (interferon regulatory factor 4)
- Tyk2 (tyrosine kinase 2)
- Rhag (Rh associated glycoprotein)
- Timm13 (translocase of inner mitochondrial membrane 13)
- Cabin1 (calcineurin binding protein 1)
- Slc24a4 (solute carrier family 24 (sodium/potassium/calcium exchanger), member 4)
- Ythdf3 (YTH N6-methyladenosine RNA binding protein 3)
- Cd38 (CD38 antigen)
- Mtap (methylthioadenosine phosphorylase)
- Klk11 (kallikrein related-peptidase 11)
- Psen2 (presenilin 2)
- Apbb1ip (amyloid beta precursor protein binding family B member 1 interacting protein)
- Krt33b (keratin 33B)
- Crx (cone-rod homeobox)
- Dhx8 (DEAH-box helicase 8)
- Ccr3 (C-C motif chemokine receptor 3)
- Shprh (SNF2 histone linker PHD RING helicase)
- Ace2 (angiotensin converting enzyme 2)
- Ascl5 (achaete-scute family bHLH transcription factor 5)
- Trim13 (tripartite motif-containing 13)
- Prss35 (serine protease 35)
- Fam219a (family with sequence similarity 219, member A)
- Prss21 (serine protease 21)
- Meis3 (Meis homeobox 3)
- Babam1 (BRISC and BRCA1 A complex member 1)
- Fam161b (family with sequence similarity 161, member B)
- Amelx (amelogenin, X-linked)
- Btbd7 (BTB domain containing 7)
- Lhx5 (LIM homeobox protein 5)
- Atp1a1 (ATPase, Na+/K+ transporting, alpha 1 polypeptide)
- Adk (adenosine kinase)
- Cimap1b (ciliary microtubule associated protein 1B)
- Naa25 (N(alpha)-acetyltransferase 25, NatB auxiliary subunit)
- Krtap7-1 (keratin associated protein 7-1)
- Sack1d (scaffolding CK1 anchoring protein D)
- Psmb11 (proteasome (prosome, macropain) subunit, beta type, 11)
- Bbs12 (Bardet-Biedl syndrome 12)
- Naa38 (N(alpha)-acetyltransferase 38, NatC auxiliary subunit)
- Gpr83 (G protein-coupled receptor 83)
- Apobec1 (apolipoprotein B mRNA editing enzyme, catalytic polypeptide 1)
- Fam124a (family with sequence similarity 124, member A)
- Asb16 (ankyrin repeat and SOCS box-containing 16)
- Odaph (odontogenesis associated phosphoprotein)
- Shisal1 (shisa like 1)
- Card11 (caspase recruitment domain family, member 11)
- Lmod3 (leiomodin 3 (fetal))
- Ube2n (ubiquitin-conjugating enzyme E2N)
- Spred1 (sprouty protein with EVH-1 domain 1, related sequence)
- Aim2 (absent in melanoma 2)
- Rnf5 (ring finger protein 5)
- Rnf208 (ring finger protein 208)
- Spryd4 (SPRY domain containing 4)
- Spata31f3 (spermatogenesis associated 31 subfamily F member 3)
- Fmo3 (flavin containing monooxygenase 3)
- Proser2 (proline and serine rich 2)
- Arl16 (ADP-ribosylation factor-like 16)
- Lrrc17 (leucine rich repeat containing 17)
- Fgf20 (fibroblast growth factor 20)
- Nfam1 (Nfat activating molecule with ITAM motif 1)
- Fam167a (family with sequence similarity 167, member A)
- Dtx4 (deltex 4, E3 ubiquitin ligase)
- Vegfd (vascular endothelial growth factor D)
- Asb5 (ankyrin repeat and SOCs box-containing 5)
- Krt27 (keratin 27)
- Kbtbd3 (kelch repeat and BTB (POZ) domain containing 3)
- Prss12 (serine protease 12 neurotrypsin (motopsin))
- Niban3 (niban apoptosis regulator 3)
- Polr1b (polymerase (RNA) I polypeptide B)
- Btbd18 (BTB domain containing 18)
- Ak7 (adenylate kinase 7)
- Sox14 (SRY (sex determining region Y)-box 14)
- Fam81a (family with sequence similarity 81, member A)
- Casp14 (caspase 14)
- Fam53a (family with sequence similarity 53, member A)
- Mfng (MFNG O-fucosylpeptide 3-beta-N-acetylglucosaminyltransferase)
- Ano2 (anoctamin 2)
